mir-9
Mus musculus, miEAA, miRBase Family precursor

microRNAs (3):
mmu-mir-9-3, mmu-mir-9-2, mmu-mir-9-1
